neuromuscular process controlling balance
Mus musculus, Gene Ontology annotations

Any process that an organism uses to control its balance, the orientation of the organism (or the head of the organism) in relation to the source of gravity. In humans and animals, balance is perceived through visual cues, the labyrinth system of the inner ears and information from skin pressure receptors and muscle and joint receptors.

Identifier: GO:0050885
Parent terms: is a neuromuscular process
Child terms with annotated genes: equilibrioception (9)
Aspect: biological process
Evidence codes: IDA direct assay; IEA electronic annotation; IGI genetic interaction; IMP mutant phenotype; ISO sequence orthology

Genes annotated directly (68):
- Nkx6-2 (NK6 homeobox 2): acts upstream of or within, IMP PMID:15601927
- Aplp2 (amyloid beta precursor-like protein 2): acts upstream of or within, IGI with App PMID:9461064
- Psap (prosaposin): acts upstream of or within, IMP PMID:22326583
- Hexb (hexosaminidase B): acts upstream of or within, IMP PMID:10021458; IMP PMID:7550345; IGI with Hexa PMID:8896570; IMP PMID:9584189
- Nbn (nibrin): acts upstream of or within, IMP PMID:15821748
- Rest (RE1-silencing transcription factor): involved in, IMP PMID:29961578
- Tifab (TRAF-interacting protein with forkhead-associated domain, family member B): involved in, IEA; ISO
- Ush1c (USH1 protein network component harmonin): acts upstream of or within, IMP PMID:14519688 | involved in, IEA
- Shank1 (SH3 and multiple ankyrin repeat domains 1): involved in, IMP PMID:20868654
- Jph4 (junctophilin 4): acts upstream of or within, IGI with Jph3 PMID:17347645
- Shank3 (SH3 and multiple ankyrin repeat domains 3): involved in, IMP PMID:21558424
- Pafah1b1 (platelet-activating factor acetylhydrolase, isoform 1b, subunit 1): acts upstream of or within, IMP PMID:10541472 | involved in, IEA; ISO
- Gigyf2 (GRB10 interacting GYF protein 2): acts upstream of or within, IMP PMID:19744960
- Rac3 (Rac family small GTPase 3): acts upstream of or within, IMP PMID:15964829
- Hexa (hexosaminidase A): acts upstream of or within, IGI with Hexb PMID:8896570
- Bcr (BCR activator of RhoGEF and GTPase): acts upstream of or within, IGI with Abr PMID:11921339
- Tpp1 (tripeptidyl peptidase I): acts upstream of or within, IMP PMID:15483130
- Gpr88 (G-protein coupled receptor 88): acts upstream of or within, IMP PMID:23064379
- Jph3 (junctophilin 3): acts upstream of or within, IGI with Jph4 PMID:17347645
- Iglon5 (IgLON family member 5): acts upstream of or within, IMP PMID:38370417
- Myh10 (myosin, heavy polypeptide 10, non-muscle): acts upstream of or within, IMP PMID:16481398
- Igdcc3 (immunoglobulin superfamily, DCC subclass, member 3): acts upstream of or within, IMP PMID:11486040
- Abl1 (Abl proto-oncogene 1, non-receptor tyrosine kinase): acts upstream of or within, IGI with Abl2 PMID:20980600 | involved in, IEA
- Cln3 (CLN3 lysosomal/endosomal transmembrane protein, battenin): acts upstream of or within, IMP PMID:16483786
- Cwh43 (cell wall biogenesis 43 C-terminal homolog): acts upstream of or within, IMP PMID:33459505
- Pou4f2 (POU domain, class 4, transcription factor 2): acts upstream of or within, IGI with Pou4f3 PMID:11807038 | involved in, IEA
- Cacna1a (calcium channel, voltage-dependent, P/Q type, alpha 1A subunit): acts upstream of or within, IMP PMID:4799944
- Slc1a3 (solute carrier family 1 (glial high affinity glutamate transporter), member 3): acts upstream of or within, IMP PMID:9753165
- Clrn1 (clarin 1): acts upstream of or within, IMP PMID:19414487
- Neurog1 (neurogenin 1): involved in, IEA; ISO
- Clic5 (chloride intracellular channel 5): acts upstream of or within, IMP PMID:17021174
- Cln8 (CLN8 transmembrane ER and ERGIC protein): acts upstream of or within, IMP PMID:9918704
- Elp6 (elongator acetyltransferase complex subunit 6): acts upstream of or within, IMP PMID:30097576; IMP PMID:35698786
- Ptprq (protein tyrosine phosphatase receptor type Q): acts upstream of or within, IMP PMID:22357859
- Ap1s2 (adaptor-related protein complex 1, sigma 2 subunit): acts upstream of or within, IMP PMID:20203623
- Vps13a (vacuolar protein sorting 13A): acts upstream of or within, IMP PMID:26921443
- Atp2b2 (ATPase, Ca++ transporting, plasma membrane 2): acts upstream of or within, IMP PMID:15350283; IMP PMID:16845470; IMP PMID:9668038
- Camta1 (calmodulin binding transcription activator 1): acts upstream of or within, IMP PMID:25049392
- Hmx3 (H6 homeobox 3): acts upstream of or within, IMP PMID:9435283
- Foxs1 (forkhead box S1): acts upstream of or within, IMP PMID:15964817
- Rbfox1 (RNA binding protein, fox-1 homolog (C. elegans) 1): acts upstream of or within, IGI with Rbfox2 PMID:22357600
- Nr4a3 (nuclear receptor subfamily 4, group A, member 3): acts upstream of or within, IMP PMID:11784868
- Cntnap1 (contactin associated protein-like 1): involved in, IMP PMID:16551741
- Gaa (glucosidase, alpha, acid): acts upstream of or within, IMP PMID:10838256
- Abl2 (ABL proto-oncogene 2, non-receptor tyrosine kinase): acts upstream of or within, IGI with Abl1 PMID:20980600; IMP PMID:9883720 | involved in, IEA
- Abr (active BCR-related gene): acts upstream of or within, IGI with Bcr PMID:11921339
- Nlgn2 (neuroligin 2): involved in, IMP PMID:19016888
- Pou4f3 (POU domain, class 4, transcription factor 3): acts upstream of or within, IGI with Pou4f2 PMID:11807038; IMP PMID:8637595; IMP PMID:9256502 | involved in, IEA
- Rbfox2 (RNA binding protein, fox-1 homolog (C. elegans) 2): acts upstream of or within, IGI with Rbfox1 PMID:22357600
- Kcnma1 (potassium large conductance calcium-activated channel, subfamily M, alpha member 1): acts upstream of or within, IMP PMID:15184377; IMP PMID:15194823
- Camk2b (calcium/calmodulin-dependent protein kinase II, beta): acts upstream of or within, IMP PMID:19503086
- Bloc1s4 (biogenesis of lysosomal organelles complex-1, subunit 4, cappuccino): acts upstream of or within, IMP PMID:11110696
- Gm2a (GM2 ganglioside activator protein): acts upstream of or within, IMP PMID:9223328
- Dlg4 (discs large MAGUK scaffold protein 4): involved in, IMP PMID:20952458
- Aars1 (alanyl-tRNA synthetase 1): acts upstream of or within, IMP PMID:16906134
- Nrxn1 (neurexin I): acts upstream of, IMP PMID:19822762
- Aldh1a3 (aldehyde dehydrogenase family 1, subfamily A3): acts upstream of or within, IMP PMID:23536097
- Tnr (tenascin R): acts upstream of or within, IMP PMID:12882316
- Zfp212 (Zinc finger protein 212): acts upstream of or within, IMP PMID:34815492
- Pou4f1 (POU domain, class 4, transcription factor 1): involved in, IEA
- Herc1 (HECT and RLD domain containing E3 ubiquitin protein ligase family member 1): acts upstream of or within, IMP PMID:20041218
- Atp1a3 (ATPase, Na+/K+ transporting, alpha 3 polypeptide): acts upstream of or within, IMP PMID:20850480; IDA PMID:26463346; IMP PMID:26463346
- App (amyloid beta precursor protein): acts upstream of or within, IGI with Aplp2 PMID:9461064
- Grin2c (glutamate receptor, ionotropic, NMDA2C (epsilon 3)): acts upstream of or within, IMP PMID:9458051
- Ei24 (etoposide induced 2.4 mRNA): acts upstream of or within, IMP PMID:23074225
- Adcy5 (adenylate cyclase 5): acts upstream of or within, IMP PMID:12665504
- Nefl (neurofilament, light polypeptide): acts upstream of or within, IMP PMID:15884021
- Pde8b (phosphodiesterase 8B): acts upstream of or within, IMP PMID:22925203

Further genes annotated to more specific terms (6):
Ankfn1, Cdh23, Myo7a, Pcdh15, Sox2, Ush1g
